Organism: Homo sapiens
Source: Gene Ontology annotations
Aspect: biological process
Evidence codes: IDA direct assay; IMP mutant phenotype

Genes annotated directly (3):
- ATRX (ATRX chromatin remodeler): involved in, IMP PMID:26373281
- TNKS (tankyrase): involved in, IMP PMID:26373281
- TRIR (telomerase RNA component interacting RNase): involved in, IDA PMID:37843976

GO term: negative regulation of maintenance of mitotic sister chromatid cohesion, telomeric
Any process that stops, prevents or reduces the frequency, rate or extent of maintenance of mitotic sister chromatid cohesion, telomeric.
Identifier: GO:1904908
Synonyms: down regulation of maintenance of mitotic sister chromatid cohesion, telomeric; down regulation of maintenance of mitotic sister chromatin cohesion at telomere; down regulation of maintenance of sister chromatin cohesion at telomere at mitosis; down regulation of maintenance of telomeric mitotic sister chromatin cohesion; down-regulation of maintenance of mitotic sister chromatid cohesion, telomeric; down-regulation of maintenance of mitotic sister chromatin cohesion at telomere
Parent terms: is a negative regulation of maintenance of mitotic sister chromatid cohesion; is a regulation of maintenance of mitotic sister chromatid cohesion, telomeric
Regulates: negatively regulates maintenance of mitotic sister chromatid cohesion, telomeric
